# WP1983 Splicing factor NOVA regulated synpatic proteins

Organism: Mus musculus
Source: miEAA, miRWalk Pathways mature

microRNAs (30):
- mmu-miR-362-5p
- mmu-miR-190a-5p
- mmu-miR-34b-5p
- mmu-miR-29c-3p
- mmu-miR-223-3p
- mmu-miR-24-3p
- mmu-miR-9-5p
- mmu-miR-7b-5p
- mmu-miR-340-5p
- mmu-miR-541-5p
- mmu-miR-17-5p
- mmu-miR-19b-3p
- mmu-miR-26a-5p
- mmu-miR-451a
- mmu-miR-29b-3p
- mmu-let-7b-5p
- mmu-miR-758-3p
- mmu-miR-219a-5p
- mmu-miR-16-5p
- mmu-miR-124-3p
- mmu-miR-149-5p
- mmu-miR-324-3p
- mmu-miR-425-5p
- mmu-miR-136-5p
- mmu-miR-30e-5p
- mmu-miR-297a-5p
- mmu-miR-29a-3p
- mmu-miR-181a-5p
- mmu-miR-15a-5p
- mmu-miR-301b-3p
